Organism: Rattus norvegicus
Source: miEAA, GO Annotations indirect mature

microRNAs (2):
- rno-miR-133a-3p
- rno-miR-133b-3p

microRNA set: trans-Golgi network transport vesicle (GO:0030140)
